# endoplasmic reticulum tubular network membrane organization

Organism: Candidozyma auris
Source: Gene Ontology annotations
Aspect: biological process
Evidence codes: IEA electronic annotation

A process that is carried out at the cellular level which results in the assembly, arrangement of constituent parts, or disassembly of the endoplasmic reticulum (ER) tubular network membrane.

Genes annotated directly (2):
- B9J08_005283: acts upstream of or within, IEA
- B9J08_003360: acts upstream of or within, IEA

Identifier: GO:1990809
Parent terms: is a endoplasmic reticulum tubular network organization; is a endoplasmic reticulum membrane organization
